Phenotype: Anterior rib punctate calcifications
Species: Homo sapiens
Database: Human Phenotype Ontology gene annotations
Description: Deposition of calcium salts in point-like foci within the anterior portion of one or more ribs.
Identifier: HP:0006619
Parent terms: is a Abnormal rib ossification; is a Calcification of ribs

Genes with this phenotype in their diseases (2):
- EBP (EBP cholestenol delta-isomerase): X-linked dominant chondrodysplasia punctata (ORPHA:35173, frequent)
- LBR (lamin B receptor): Greenberg dysplasia (OMIM:215140, 1/1); Greenberg dysplasia (ORPHA:1426, very frequent)
